Organism: Mus musculus
Source: MSigDB 2026.2.Mm, Mammalian Phenotype Ontology

Members (14):
- Atp2a2 (ATPase, Ca++ transporting, cardiac muscle, slow twitch 2)
- Ndufs6 (NADH:ubiquinone oxidoreductase core subunit S6)
- Mus81 (MUS81 structure-specific endonuclease subunit)
- Terc (telomerase RNA component)
- Hspb8 (heat shock protein family B (small) member 8)
- Ttn (titin)
- Lepr (leptin receptor)
- Slc8a1 (solute carrier family 8 (sodium/calcium exchanger), member 1)
- Des (desmin)
- Ace2 (angiotensin converting enzyme 2)
- Dnm1l (dynamin 1-like)
- Itgb3 (integrin beta 3)
- Cryab (crystallin, alpha B)
- Timp1 (tissue inhibitor of metalloproteinase 1)

Gene list: MP_INCREASED_LEFT_VENTRICLE_DIASTOLIC_PRESSURE
increase in the pressure in the left ventricle between heart beats when the heart is relaxed
Exact source: MP:0003819
